# MOZ/MORF histone acetyltransferase complex

Organism: Xenopus laevis
Source: Gene Ontology annotations
Aspect: cellular component
Evidence codes: IEA electronic annotation; ISS sequence or structural similarity

A histone acetyltransferase complex that has histone H3 acetyltransferase and coactivator activities. Subunits of the human complex include MYST3/MOZ, MYST4/MORF, ING5, EAF6 and one of BRPF1, BRD1/BRPF2 and BRPF3.

Genes annotated directly (2):
- meaf6.L (MYST/Esa1-associated factor 6 L homeolog): part of, IEA
- meaf6.S (MYST/Esa1-associated factor 6 S homeolog): part of, ISS

Identifier: GO:0070776
Parent terms: is a H3 histone acetyltransferase complex
